Gene list: Ataxia
Species: Homo sapiens
Database: Harmonizome dataset ClinVar Gene-Phenotype Associations 2025
Set type: phenotype
Association: gene-phenotype associations by crowd-sourced curation
Measurement: genetic association by literature curation

Genes (7):
APTX, PIK3R5, PNKP, POU4F1, SACS, SETX, TTPA
